# Polycythemia

Organism: Homo sapiens
Source: miEAA, miRWalk Diseases mature

microRNAs (9):
hsa-let-7a-5p, hsa-let-7c-5p, hsa-let-7d-5p, hsa-let-7e-5p, hsa-let-7f-5p, hsa-miR-151a-5p, hsa-miR-28-5p, hsa-miR-708-3p, hsa-miR-98-5p
